Organism: Homo sapiens
Source: Harmonizome dataset WikiPathways Pathways 2014
Set type: pathway

Genes (42):
AKT1, AKT2, BIRC2, BIRC3, CASP3, CASP7, CASP8, CCL2, CCL5, CHUK, CTNNB1, FADD, GSK3B, HDAC1, IKBKB, IL6, JUN, MAP3K7, MAPK1, MAPK14, MAPK3, MAPK8, MAPK9, MMP9, NFKB1,
NFKB2, NFKBIA, NFKBIB, RAC1, RAF1, RELA, RELB, RIPK1, TNF, TNFRSF12A, TNFSF12, TNFSF12-TNFSF13, TRAF1, TRAF2, TRAF3, TRAF5, TRIM63

Set: TWEAK Signaling Pathway(Homo sapiens)
Link: http://www.wikipathways.org/instance/WP2036_r84527
